Compound: T-2 TOXIN
Species: Homo sapiens
Database: DSigDB
Evidence: PubChem bioassay activity

Targets (21):
- CFTR (CF transmembrane conductance regulator)
- EPAS1 (endothelial PAS domain protein 1)
- HIF1A (hypoxia inducible factor 1 subunit alpha)
- IDH1 (isocitrate dehydrogenase (NADP(+)) 1): Potency 0.2593 uM
- IL1B (interleukin 1 beta)
- MITF (melanocyte inducing transcription factor)
- NCOA1 (nuclear receptor coactivator 1)
- NCOA2 (nuclear receptor coactivator 2)
- NCOA3 (nuclear receptor coactivator 3)
- NFE2L2 (NFE2 like bZIP transcription factor 2): Potency 0.0206 uM
- NOD2 (nucleotide binding oligomerization domain containing 2)
- NR2E3 (nuclear receptor subfamily 2 group E member 3)
- NR2F2 (nuclear receptor subfamily 2 group F member 2)
- NR5A1 (nuclear receptor subfamily 5 group A member 1)
- NR5A2 (nuclear receptor subfamily 5 group A member 2)
- PAX8 (paired box 8)
- PRNP (prion protein (Kanno blood group))
- RIPK2 (receptor interacting serine/threonine kinase 2)
- SMAD3 (SMAD family member 3): Potency 0.0052 uM; Potency 0.0103 uM
- TDP1 (tyrosyl-DNA phosphodiesterase 1): Potency 0.0231 uM
- TNFRSF10B (TNF receptor superfamily member 10b)
